GOMF_PROTEIN_MEMBRANE_ADAPTOR_ACTIVITY
Homo sapiens, MSigDB 2026.2.Hs, GO molecular function

protein-membrane adaptor activity

Exact source: GO:0043495

Members (78):
ACBD3, ACTR1A, ACTR1B, AIFM1, AKAP10, AKAP6, ALG14, AMER1, AMER2, AMER3, ANK3, ATG14, ATG16L1, ATG2A, ATG2B, CD53, CIB1, CPNE1, CPNE3, CPNE6, CPNE7, CRYZL2P-SEC16B, DCTN2, DPM3, EMP2,
EPB41L3, FITM1, FITM2, GET1, GPR179, HIP1, HIP1R, HRAS, JUP, LAMTOR1, LAMTOR2, LPL, MYH9, NHERF1, NHERF2, NHERF4, NUP153, PALM, PAQR3, PDCD6, PDZK1, PDZK1P1, PEX26, PPP1R9A, PPP1R9B,
RAPSN, RB1CC1, RRAGA, RRAGC, SAMD14, SBF1, SEC16A, SEC16B, SIT1, SLC4A1, SLC9D1, SPAG4, SPTBN4, SUN1, SUN2, SUN3, SUN5, SYN1, SYNE1, SYNE2, SYNE3, TP53INP1, TP53INP2, UQCC4, VAPA,
VAPB, VPS41, VPS8
